Abnormal Localization Of Kidney
Homo sapiens, Harmonizome dataset DisGeNET Gene-Disease Associations

An abnormal site of the kidney. (Human Phenotype Ontology, HP_0100542)

Link: https://www.disgenet.org/browser/0/1/0/C4020968
Set type: disease
Association: gene-disease associations curated from genetic association studies
Measurement: genetic association by data aggregation from genome-wide association and other genetic association studies

Genes (40):
- FANCF (FA complementation group F)
- BRCA2 (BRCA2 DNA repair associated)
- FANCC (FA complementation group C)
- FANCD2 (FA complementation group D2)
- DHCR7 (7-dehydrocholesterol reductase)
- RAB3GAP2 (RAB3 GTPase activating non-catalytic protein subunit 2)
- FANCB (FA complementation group B)
- FANCI (FA complementation group I)
- FANCE (FA complementation group E)
- RAF1 (Raf-1 proto-oncogene, serine/threonine kinase)
- TBX22 (T-box transcription factor 22)
- PTPN11 (protein tyrosine phosphatase non-receptor type 11)
- FANCL (FA complementation group L)
- TBC1D20 (TBC1 domain family member 20)
- RAD51 (RAD51 recombinase)
- BRCA1 (BRCA1 DNA repair associated)
- MAD2L2 (mitotic arrest deficient 2 like 2)
- FLII (FLII actin remodeling protein)
- BRAF (B-Raf proto-oncogene, serine/threonine kinase)
- FANCA (FA complementation group A)
- FANCM (FA complementation group M)
- IQSEC2 (IQ motif and Sec7 domain ArfGEF 2)
- RAB18 (RAB18, member RAS oncogene family)
- RAI1 (retinoic acid induced 1)
- BRIP1 (BRCA1 interacting DNA helicase 1)
- RAB3GAP1 (RAB3 GTPase activating protein catalytic subunit 1)
- CCND2 (cyclin D2)
- MCTP2 (multiple C2 and transmembrane domain containing 2)
- SLX4 (SLX4 structure-specific endonuclease subunit)
- DEAF1 (DEAF1 transcription factor)
- UBE2T (ubiquitin conjugating enzyme E2 T)
- FANCG (FA complementation group G)
- RECQL4 (RecQ like helicase 4)
- PALB2 (partner and localizer of BRCA2)
- XRCC2 (X-ray repair cross complementing 2)
- RFWD3 (ring finger and WD repeat domain 3)
- RAD51C (RAD51 paralog C)
- ERCC4 (ERCC excision repair 4, endonuclease catalytic subunit)
- AKT3 (AKT serine/threonine kinase 3)
- PIK3R2 (phosphoinositide-3-kinase regulatory subunit 2)
